Gene set: GOBP_CYTOTOXIC_T_CELL_DEGRANULATION
Species: Mus musculus
Database: MSigDB 2026.2.Mm, GO biological process
Description: cytotoxic T cell degranulation
Exact source: GO:0043316

Members (7):
Ceacam1 Nckap1l Rab27a Snap23 Stx11 Stxbp2 Vamp8
